Organism: Homo sapiens
Source: Harmonizome dataset GeneRIF Biological Term Annotations
Set type: biological term
Association: gene-biological term associations from literature-supported statements describing functions of genes
Measurement: association by literature curation

Genes (24):
ANXA1 APP AR BCL2 CACNA2D3 CDKN1B COMT HGF HSP90AB1 IL18 IL6 KIT MAPK1 MAPK14 MAPK3 MKI67 MYCN NOD2 OPRM1 PDGFRA TGFB1 TGFB2 TGFB3 VIM

Set: postsurgical
